# bulimia nervosa

Organism: Rattus norvegicus
Source: Alliance of Genome Resources disease annotations
Evidence codes: IEA electronic annotation

An eating disorder characterized by the restraining of food intake for a period of time followed by an over intake or binging period that results in feelings of guilt and low self-esteem.

Associated genes (1):
- Comt (catechol-O-methyltransferase): implicated via orthology, IEA based on COMT (Hsa)

Identifier: DOID:12129
Synonyms: BN; hyperorexia nervosa
Parent terms: is a eating disorder; is a Bulimia
